# X-linked chondrodysplasia punctata 1

Organism: Danio rerio
Source: Alliance of Genome Resources disease annotations
Evidence codes: IEA electronic annotation

A chondrodysplasia punctata that is characterized by maxillary hypoplasia, stippled chondrodystrophy, flat nasal tip and short columella, and that has material basis in a mutation in the ARSE gene on chromosome Xp22.

Associated genes (3):
- nsdhl (NAD(P) dependent 3-beta-hydroxysteroid dehydrogenase NSDHL): implicated via orthology, IEA based on Nsdhl (Mmu)
- arsh (arylsulfatase H): implicated via orthology, IEA based on ARSL (Hsa)
- ebp (EBP cholestenol delta-isomerase): implicated via orthology, IEA based on Ebp (Mmu)

Identifier: DOID:0060292
Synonyms: ARSE-RELATED DISORDERS; ARSL-RELATED DISORDER; arylsulfatase E deficiency; Brachytelephalangic Chondrodysplasia Punctata; CDPX1; chondrodystrophia calcificans congenita
Parent terms: is a X-linked recessive disease; is a chondrodysplasia punctata
